Organism: Homo sapiens
Source: Harmonizome dataset DepMap CRISPR Gene Dependency
Set type: cell line
Association: gene-cell line associations by sensitivity of cell line to gene knockdown
Measurement: relative cell proliferation

Genes (422):
CDK5R1, NBR1, SLC25A15, L1CAM, OR5B12, MMADHC, RTN4RL2, ARHGAP4, DGCR6L, OR9Q2, SPACA3, ZPBP2, LRRC8A, XRRA1, TNFSF10, ORMDL3, TCAP, BGN, TMEM106A, YPEL4, IKZF3, ATG101, CREBZF, TRPS1, PPTC7,
MTUS2, MICAL3, IMPA2, BARX1, RNF169, CORO7, PGAP3, TACO1, LRRC3C, HDAC2, CCDC81, PNCK, SPG7, PDHB, C17orf75, ARHGAP30, TTC33, ZBED2, CMC4, AIFM3, STARD3, ADCY9, BCAT2, NOS2, DNASE1,
GSDMB, PNMT, NPRL2, IKBKB, CHP1, DNMT3B, PDHA1, DEPDC5, MIEN1, VAT1, CLPX, ATG3, NR1D1, PAQR8, SOAT2, TGOLN2, GJD4, P2RX6, PLXNB3, SLC10A4, MACROD1, IL17A, APH1B, TFF2, CNOT8,
OR1F1, ZBTB3, DGCR6, IDNK, PDX1, MYLK2, TRUB1, KIDINS220, SLC37A1, CEBPB, HMOX2, GDF6, KRT10, FYB2, CCL1, SEC23B, OGG1, CA1, APBA1, HENMT1, MAP6, MS4A2, ELOVL4, DYSF, AKT1,
XIAP, PXMP4, CLUH, CXCL12, KL, FOXA1, SELP, IGFBP1, LNX1, SLC16A7, SCARF2, SELENOH, MATN4, GRHL2, CPD, OR5B21, URAD, SERPING1, MYPN, RASGEF1A, ECM1, ALAS1, GPRIN2, MAMDC2, TMEM11,
ADCY4, SSPN, SEMA5B, POU4F3, BAD, DEPP1, ATG12, XPR1, NPBWR1, BST1, GLIS2, ATG10, TSSK4, PRKAG1, MAP3K19, SACK1C, IMPA1, RET, KRTAP12-2, OXSR1, EFCAB6, MPP1, NTN1, C22orf31, KLHL31,
CRISP1, SH2D1B, THTPA, CFAP45, TM9SF4, GSC2, PLK2, ERC2, UQCC1, ZNF263, RGN, TMEM63A, MICOS13, CCL22, LTB4R, CCDC184, IER5L, KRTAP10-2, DGUOK, SEC24C, FADS1, KLHL34, NMRAL1, RASL11A, IL15,
FANCL, CCDC74A, ACP2, RNF31, MPEG1, PKIG, TAB2, MTCP1, SNAP29, PTGFRN, GRM2, MPV17L2, MRPL13, DNAAF8, GLYAT, ZBTB7B, VPS36, SBSPON, DST, FIGLA, CILK1, EGR4, PAN3, DHH, GPR17,
TMEM223, SFTPB, ZFP69, SCN4A, RB1CC1, MED15, FAP, RAB1A, TIA1, DNAJC25, TNFAIP1, SSTR4, ZFHX2, ATG9A, FADD, RIPK1, HDHD5, TNR, LTBP3, COMT, HDGF, GSDMA, RNH1, RMND1, XCL1,
TSC1, MLIP, TRPV2, SLC43A1, WDR17, TMEM187, SLC5A7, SPAG9, OR13J1, GRHPR, CCDC51, KCTD1, SCUBE3, PDE11A, GOSR1, KCTD5, FAM111A, NDRG2, ERBB2, C15orf61, UQCC3, TIGD7, FOXK1, RFX8, SUCLA2,
SLC6A9, SORBS1, SGCG, RGS7BP, TSC2, CLPP, SSH2, SPTBN5, NR4A3, WDR62, RNF181, LMO4, SLC2A11, PDE6A, RBP3, OIT3, AKR1B1, ANKRD46, SRPK3, ACAD11, CIB1, RBM15, KHDC3L, CEP43, RTN3,
RELT, UQCC2, SNX12, WASHC2C, NHLH2, OMP, NFATC4, C1orf52, AIPL1, SYNJ2BP, UGT2B7, VSTM2A, PGLYRP2, LHX8, CLCA2, FANCF, CYP39A1, SIT1, REEP1, LRRC55, GPALPP1, MYO19, OCIAD1, VAPA, TMEM242,
TSTD1, PDE12, SCN1B, OR4E2, KLHL35, OR10H4, PSRC1, NDUFV2, FAM78B, SUCLG1, DERL2, HSD17B11, AFP, CHKA, MAP4K4, DHRS12, IQCJ, BRIP1, HECTD1, FOXB2, SEMA4D, VKORC1L1, TMEM26, COX15, NDUFC1,
CCKAR, KCND3, NRXN2, ANK3, MCUR1, TRMT2B, IKBKG, PTPN20, TRIM45, WDR87, SEC31A, ANKRD55, MIPEP, TNRC6A, PLS1, RAB11FIP4, USP18, NDUFB11, MARCHF8, WASHC2A, ZBTB40, GP1BB, COL13A1, RNASEH1, LRRC3,
NDUFB2, PTGER4, OR5AU1, STH, TMEM240, SACK1G, FRMD3, LGALS9, GPATCH8, PROS1, C12orf56, TSPYL2, NCS1, PPHLN1, PLAAT3, SULT1B1, MPI, NLK, CLCC1, SLC28A3, NDUFV1, C2orf68, ZNF485, GCM1, TREM2,
PCSK1, CRY2, GDAP2, SMAP1, EFHC2, MOCS2, TAFA4, IZUMO2, TNFSF9, KCNC4, MIGA2, LIPJ, FOXS1, CNOT12, HCK, ALAD, GSTT2B, SDR39U1, CXCL5, PYCR3, TMEM247, THAP7, DZANK1, RNF180, STRIP2,
TRIM43, TP53INP2, CSAD, GLI1, KCNMA1, TMPRSS11A, BRCC3, GRAMD1A, ARID5A, NOS1, CARTPT, F5, KRT20, GJA3, ZSWIM6, CHRM4, CCR7, TSPAN14, FBXO42, PRELID3A, PRMT6, DHODH

Gene set: SUM190PT
Invasive Breast Carcinoma cell line (Cancer Dependency Map)
Link: https://depmap.org/portal/cell_line/ACH-001393
